# positive regulation of Fc-gamma receptor signaling pathway involved in phagocytosis

Organism: Canis lupus familiaris
Source: Gene Ontology annotations
Aspect: biological process
Evidence codes: IEA electronic annotation

Any process that activates or increases the frequency, rate or extent of Fc-gamma receptor signaling pathway involved in phagocytosis.

Genes annotated directly (1):
- APPL2 (adaptor protein, phosphotyrosine interacting with PH domain and leucine zipper 2): involved in, IEA

Identifier: GO:1905451
Synonyms: positive regulation of Fc gamma receptor-dependent phagocytosis; positive regulation of Fc-gamma receptor signalling pathway involved in phagocytosis; positive regulation of Fcgamma receptor-mediated phagocytosis; positive regulation of IgG-mediated phagocytosis; up regulation of Fc gamma receptor-dependent phagocytosis; up regulation of Fc-gamma receptor signaling pathway involved in phagocytosis
Parent terms: is a positive regulation of phagocytosis; is a positive regulation of Fc receptor mediated stimulatory signaling pathway
Regulates: positively regulates Fc-gamma receptor signaling pathway involved in phagocytosis
